# protein kinase A catalytic subunit binding

Organism: Sus scrofa
Source: Gene Ontology annotations
Aspect: molecular function
Evidence codes: IBA biological aspect of ancestor; IEA electronic annotation

Binding to one or both of the catalytic subunits of protein kinase A.

Genes annotated directly: enables, IBA; IEA (4):
- PRKAR2B (protein kinase cAMP-dependent type II regulatory subunit beta)
- PRKAR1A (protein kinase cAMP-dependent type I regulatory subunit alpha)
- PRKAR2A (protein kinase cAMP-dependent type II regulatory subunit alpha)
- PRKAR1B (protein kinase cAMP-dependent type I regulatory subunit beta)

Genes annotated directly: enables, IEA (6):
RYR2 SMO SOX9 GSK3A EZR KCNQ1

Identifier: GO:0034236
Synonyms: PKA catalytic subunit binding
Parent terms: is a protein kinase binding; is a protein kinase A binding
